# HOXB4

Organism: Homo sapiens
Source: Harmonizome dataset ChEA Transcription Factor Targets
Set type: transcription factor
Association: target gene-transcription factor associations from low-throughput or high-throughput transcription factor functional studies
Measurement: association by data aggregation

homeobox B4. This gene is a member of the Antp homeobox family and encodes a nuclear protein with a homeobox DNA-binding domain. It is included in a cluster of homeobox B genes located on chromosome 17. The encoded protein functions as a sequence-specific transcription factor that is involved in development. Intracellular or ectopic expression of this protein expands hematopoietic stem and progenitor cells in vivo and in vitro, making it a potential candidate for therapeutic stem cell expansion. [provided by RefSeq, Jul 2008] (NCBI Entrez Gene Database, 3214)

Genes (1702):
AASDHPPT, ABCB8, ABCD4, ABCF2, ABHD11, ABHD17A, ABI2, ABT1, ABTB1, ABTB2, ACADL, ACBD3, ACBD5, ACBD6, ACLY, ACOT1, ACOT4, ACP6, ACSL3, ACSS2, ACTR10, ACTR3, ADAM17, ADAR, ADAT1,
ADO, AFG2A, AGBL5, AHSG, AIRIM, AJUBA, AKIRIN1, AKIRIN2, AKR1E2, ALDH18A1, ALDH7A1, ALG14, ALG8, ALG9, ALOXE3, ALS2, AMD1, ANAPC1, ANGEL2, ANKRD13A, ANKRD49, ANKRD52, ANKRD54, ANP32E, ANXA7,
AP1B1, AP1G1, AP1M1, AP1M2, AP2A2, AP2B1, AP3M1, AP3M2, AP3S1, AP4S1, AP5M1, APC, APH1A, APLF, APMAP, AQP9, AQR, ARAF, ARF4, ARHGAP10, ARHGAP11A, ARHGAP12, ARHGAP15, ARHGAP17, ARHGAP18,
ARHGAP28, ARHGAP4, ARHGEF3, ARID3B, ARID5A, ARID5B, ARIH1, ARIH2, ARL2, ARL4A, ARL6, ARL6IP5, ARMC8, ARNT, ARRDC3, ARSK, AS3MT, ASCC1, ASF1A, ASF1B, ASIC1, ASIC5, ASIP, ASL, ASPM,
ASTE1, ASTL, ASXL2, ATAD1, ATAD3A, ATF1, ATF4, ATF7, ATG101, ATG16L1, ATG2B, ATG4B, ATOSB, ATP11B, ATP2C1, ATP5F1B, ATP5IF1, ATP5MC1, ATP5MF, ATP5MG, ATP6V0A1, ATP6V0D1, ATP6V1A, ATP6V1H, ATPSCKMT,
ATRX, ATXN1, B3GNT5, B4GALNT1, BABAM2, BAZ2B, BBS2, BBX, BCAS2, BCL10, BCL7A, BCLAF1, BET1, BET1L, BID, BLCAP, BLM, BLOC1S4, BLTP2, BLVRA, BLZF1, BMP2K, BNIP2, BOLA1, BOP1,
BORA, BPIFC, BRD9, BRF2, BRMS1L, BRPF1, BSDC1, BTF3L4, BUB1, BZW1, BZW2, C12orf57, C14orf119, C15orf40, C19orf44, C22orf23, C2orf42, C4orf33, C5orf34, C8orf33, CAB39, CAB39L, CABP1, CAD, CALR,
CALU, CAPN7, CAPNS1, CAPZB, CASP9, CATSPER2, CBFA2T3, CBR4, CCDC127, CCDC14, CCDC174, CCDC177, CCDC181, CCDC22, CCDC25, CCDC32, CCDC77, CCDC88C, CCDC97, CCND2, CCNDBP1, CCNE2, CCNG1, CCNG2, CCNL1,
CCP110, CCPG1, CCR1, CCT3, CCT8, CD164, CD34, CD53, CD68, CD69, CDC25A, CDC26, CDC34, CDC45, CDC5L, CDC6, CDCA2, CDK11B, CDK19, CDK2AP2, CDK4, CDK5RAP2, CDK5RAP3, CDK7, CDK8,
CDKAL1, CDKN2AIP, CDKN2C, CDNF, CDR2, CEBPD, CEBPE, CEBPZ, CEMIP2, CENATAC, CENPA, CENPC, CENPP, CEP128, CEP41, CEP57, CEP57L1, CEP85, CEP95, CEP97, CERS2, CERS6, CERT1, CFP, CGGBP1,
CHCHD3, CHCHD5, CHCHD6, CHD4, CHEK1, CHEK2, CHKB, CHM, CHMP7, CIAO2A, CIPC, CIRBP, CITED2, CIZ1, CKAP2, CKAP2L, CKLF, CKS2, CLCN3, CLCN7, CLDN12, CLEC4D, CLEC4E, CLEC6A, CLEC9A,
CLK3, CLK4, CLN3, CLPB, CLPP, CLPTM1, CLSPN, CLTA, CLTC, CMAHP, CMPK1, CMTM8, CNBP, CNIH1, CNKSR3, CNOT2, CNOT6L, CNOT7, CNPPD1, CNPY2, CNRIP1, CNST, COA3, COA7, COG3,
COMMD1, COMMD5, COPG2, COPS5, COPS6, COPZ1, COQ3, COQ7, COQ9, CORO7, COX20, COX5B, COX6A1, COX7A1, COX7A2, COX7B, COXFA4, CPA3, CPD, CPNE3, CPSF3, CPSF6, CR1L, CREG1, CRK,
CRLF3, CRLS1, CROT, CRTC3, CRYBA4, CRYZL1, CS, CSF2RBP1, CSGALNACT1, CSK, CSNK1A1, CSNK1D, CSNK1G1, CSNK1G2, CTDSP1, CTSE, CUEDC2, CUL2, CUL4B, CWF19L2, CXorf65, CYB5A, CYTH2, CYTIP, DAG1,
DAP3, DBP, DCAF1, DCAF11, DCAF12, DCAF17, DCAF7, DCPH1, DCPS, DCTN6, DCTPP1, DCUN1D1, DCUN1D3, DCUN1D5, DDX18, DDX24, DDX39A, DDX39B, DDX3Y, DDX42, DDX54, DDX56, DDX6, DENND4A, DEPDC1B,
DEPP1, DEPTOR, DERL1, DESI1, DGUOK, DHODH, DHRS3, DHRS7B, DHX15, DHX16, DHX29, DHX33, DHX34, DHX36, DHX38, DHX8, DIMT1, DLGAP5, DLX2, DMAC1, DMKN, DNAAF10, DNAJA1, DNAJA3, DNAJB12,
DNAJB4, DNAJB7, DNAJC1, DNAJC10, DNAJC5, DNER, DNTTIP1, DOCK8, DOP1B, DPAGT1, DPF2, DPH5, DPY19L1, DRC3, DRC9, DSTN, DTL, DTYMK, DUS3L, DUS4L, DUSP23, DUSP6, DYNLRB1, DYNLT5, DYRK3,
E2F4, E4F1, EAF1, EAPP, EBP, ECE2, ECH1, ECHDC1, ECHS1, ECI2, ECPAS, EDEM2, EDRF1, EEF1AKMT1, EEF1G, EGLN2, EGR2, EIF1AY, EIF2A, EIF2AK3, EIF2B2, EIF3D, EIF3F, EIF3H, EIF4EBP2,
EIF4ENIF1, ELAC2, ELF3, ELK1, ELOC, ELOVL4, EMC4, ENKD1, ENSA, ENTPD5, EPC1, ERAL1, ERBB3, ERBIN, ERC1, ERCC1, ERCC6L, ERGIC1, ERI1, ERLEC1, ESRRA, ESYT1, ESYT2, ETF1, ETFRF1,
EWSR1, EXOC2, EXOC7, EXT2, F2RL2, FADS1, FAM124B, FAM161B, FAM53B, FAM53C, FAM78A, FANCA, FANCB, FANCM, FAP, FARS2, FARSA, FBL, FBP2, FBXL19, FBXL4, FBXO33, FBXO36, FBXO4, FBXO46,
FBXO5, FBXO8, FBXO9, FCGR2A, FCGR2B, FEM1A, FEN1, FERRY3, FIG4, FIMP1, FIP1L1, FKBP7, FLAD1, FLCN, FLNB, FLT3LG, FMC1, FNBP4, FRAT1, FRRS1, FSTL5, FUBP1, FUNDC1, FUT8, FXN,
FYCO1, G3BP1, GABARAP, GABARAPL2, GADD45GIP1, GALK2, GALNT1, GALT, GATA3, GATB, GBF1, GCSAM, GDF9, GDI2, GEMIN8, GEN1, GET4, GHITM, GIT2, GLIPR1, GLO1, GLUD1, GMDS, GMEB2, GMFB,
GMPR2, GNA12, GNA13, GNA14, GNAI2, GNAI3, GNAS, GNE, GNG5, GNL3, GNL3L, GNPAT, GOLPH3L, GOLT1A, GOLT1B, GOPC, GOSR1, GOT2, GP1BA, GP5, GPATCH3, GPCPD1, GPN3, GPR107, GPR108,
GPR141, GPR171, GPR19, GRB2, GRK6, GSE1, GSK3B, GSPT1, GSS, GSTCD, GSTM1, GSTT2, GTF2A1, GTF2E1, GTF2H2, GTF3C6, GTPBP1, GTPBP10, GXYLT1, GZMB, GZMH, H1-6, H2AC11, H2AC25, H2AC4,
H2AC6, H2AC8, H2BC17, H2BC21, H2BC3, H2BC4, H2BC6, H2BC8, H2BP2, H3C1, H3C10, H3C11, H3C3, H3C4, H3C7, H3C8, H4C11, H4C12, H4C14, H4C16, H4C8, H4C9, HADHB, HAVCR2, HAX1,
HBP1, HCLS1, HDAC10, HDAC2, HDGFL2, HEATR1, HELB, HES6, HEXD, HEXIM1, HHEX, HIBCH, HIGD2A, HIP1, HLA-G, HMBS, HMG20A, HMGCR, HMGN5, HMGXB3, HMMR, HNRNPA1, HNRNPA2B1, HNRNPC, HNRNPD,
HNRNPDL, HNRNPH2, HNRNPK, HNRNPL, HNRNPR, HNRNPUL1, HOMER1, HOOK3, HPS5, HS2ST1, HSD17B12, HSPA13, HSPA8, HTR1A, HUWE1, HYAL2, HYCC1, HYOU1, ICAM5, ID2, IDH1, IER3IP1, IFIT2, IFITM2, IFNGR1,
IFT172, IFT22, IFT27, IFT57, IFT80, IFTAP, IGSF3, IKZF2, IKZF5, IL2, IL2RG, IL33R, IL6, ILF3, ILKAP, IMP4, IMPA1, IMPACT, INCA1, INCENP, ING1, ING2, ING3, ING4, INTS12,
INTS2, INTS6L, INTS9, IPMK, IPPK, IRAG2, IRAK1, IREB2, IRF2BP1, ISCA1, ITFG2, ITPKC, ITSN2, IVNS1ABP, IZUMO4, JAK2, JOSD1, KAT7, KATNAL1, KATNB1, KAZALD1, KBTBD3, KCNAB3, KCND2, KCNRG,
KCTD20, KCTD7, KDM3A, KDM4A, KDM7A, KDM8, KHDC4, KIF18B, KIF22, KIF2C, KIFAP3, KLF16, KLHDC1, KLHDC3, KLHL15, KLHL23, KLHL24, KLHL6, KLRA1P, KLRC2, KMT2D, KMT5C, KPNA1, KPNA6, KPTN,
KRCC1, LAMP2, LAMTOR1, LAPTM4B, LAS1L, LAT2, LENG8, LGALS9, LILRB3, LILRB4, LIMK2, LIMS1, LIN54, LIPE, LIPT2, LMF1, LMLN, LRIF1, LRP10, LRP4, LRPAP1, LRRC23, LRRC42, LRRC57, LRRC8A,
LRRC8B, LRRFIP1, LRRK1, LRRN3, LSG1, LSM2, LSM4, LSMEM1, LST1, LTA4H, LTAP1, LTB4R, LUC7L, LUC7L2, LYN, LYSMD1, LZTFL1, MAD1L1, MAD2L1, MAD2L1BP, MAD2L2, MAGT1, MAP1S, MAP2K5, MAP2K7,
MAP3K8, MAPKBP1, MAPRE2, MARS1, MAT2A, MAT2B, MATCAP1, MATR3, MCCC1, MCM3, MCRS1, ME2, MED14, MED16, MED18, MED21, MED28, MED6, MEF2D, MEI4, MEIS1, MEMO1, METAP1D, METTL16, METTL17,
METTL3, METTL4, METTL8, MEX3C, MFAP1, MFGE8, MFSD11, MFSD6, MFSD8, MGAT2, MIB1, MICALL2, MICOS13, MIGA2, MIIP, MIMS1, MINDY3, MKLN1, MLH1, MLLT3, MORF4L2, MOSPD3, MPDU1, MPHOSPH8, MPPE1,
MPV17L, MPZL1, MR1, MRGPRX3, MRI1, MRPL1, MRPL10, MRPL18, MRPL24, MRPL28, MRPL3, MRPL33, MRPL45, MRPL52, MRPL54, MRPL55, MRPS10, MRPS16, MRPS17, MRPS21, MRPS30, MRTFA, MS4A2, MSH5, MSH6,
MSRB2, MST1R, MTDH, MTERF1, MTERF2, MTERF4, MTFR1L, MTFR2, MTHFS, MTIF2, MTMR12, MTMR4, MTMR9, MTPAP, MTRF1L, MTVR2, MXD1, MXD3, MYC, MYCBP, MYCT1, MYH9, MYL12A, MYL4, MYL6,
MYNN, MYO6, MZT2A, NAA15, NAE1, NAIP, NANP, NAT10, NATD1, NCBP1, NCKAP1L, NCLN, NCOR1, NDC80, NDEL1, NDUFA9, NDUFB3, NDUFB4, NDUFB9, NDUFS3, NDUFS7, NECAP1, NEDD4, NEDD9, NEK2,
NEK3, NEK9, NELFA, NEMF, NEU1, NEURL3, NF2, NFATC2IP, NFIL3, NFX1, NFYA, NGDN, NICN1, NIPA2, NIPAL3, NIPBL, NIT2, NKRF, NLK, NLN, NLRP10, NLRP3, NME5, NME8, NMT1,
NOCT, NONO, NOP10, NOSIP, NPC2, NPDC1, NPR1, NQO2, NR4A2, NRDC, NRF1, NRGN, NRIP1, NRM, NSA2, NSFL1C, NUB1, NUCB1, NUCKS1, NUDT13, NUDT19, NUDT21, NUF2, NUFIP2, NUP153,
NUP54, NUTF2, NXN, OASL, OAZ1, ODAD3, OGT, OIT3, OLA1, OPA1, OPA3, OPRD1, OR10G2, ORC5, ORMDL3, OS9, OSBPL8, OSBPL9, OSGEP, OSGIN2, OSTC, OSTF1, OSTM1, OTUD6B, OTX1,
OXNAD1, P2RX3, P2RY10, P2RY13, PABPC1, PAFAH1B2, PAIP2, PAK1IP1, PALS1, PAPOLG, PAQR7, PARL, PAX6, PAXIP1, PCBP1, PCCB, PCDH7, PCDHB4, PCED1A, PCF11, PCGF6, PCM1, PCMT1, PCYOX1L, PDE6D,
PDGFB, PDHB, PDK3, PDSS1, PDZD8, PEAR1, PECAM1, PEF1, PELI1, PF4, PGM1, PGM2, PHACTR4, PHETA2, PHF12, PHF5A, PHGDH, PHKB, PHLDA1, PHOSPHO2, PHPT1, PHTF1, PHTF2, PHYH, PICALM,
PIGK, PIK3CG, PIKFYVE, PIM1, PIP5K1B, PITPNC1, PKIG, PKM, PLA2G15, PLA2G4A, PLA2G6, PLA2R1, PLAA, PLAUR, PLEC, PLEKHB1, PLEKHB2, PLEKHG3, PLEKHM1, PLEKHO1, PLGRKT, PLK4, PLRG1, PLSCR2, PLXNA2,
PMM2, PMS2, PMVK, PNN, PNRC1, POC1A, POC1B, POC5, POGZ, POLA2, POLD4, POLDIP3, POLE2, POLG2, POLQ, POLR1A, POLR2A, POLR2F, POM121, POP4, POP5, POU2F1, PPCDC, PPID, PPIE,
PPIP5K1, PPM1A, PPM1D, PPM1G, PPM1K, PPM1L, PPME1, PPP1R10, PPP1R7, PPP1R8, PPP2CA, PPP2R1A, PPP2R3C, PPP2R5C, PPT1, PPWD1, PQBP1, PRCC, PRCP, PRDM4, PRDX1, PREB, PRELID3B, PREPL, PRG1,
PRKAB2, PRKACB, PRKAR2B, PRKD2, PRMT5, PRPF18, PRPF4, PRPF40A, PRPF8, PRR11, PSD4, PSKH1, PSMA1, PSMA6, PSMB1, PSMB3, PSMB6, PSMC1, PSMD4, PSMD5, PSMD8, PSMG1, PSTK, PTBP1, PTBP3,
PTCD3, PTCH1, PTDSS1, PTEN, PTGR3, PTK2B, PTP4A1, PTPN2, PTPN22, PTPRC, PTPRJ, PTRH2, PUF60, PXMP2, PXMP4, PYM1, QARS, QTRT2, R3HDM1, RAB19, RAB21, RAB27A, RAB27B, RAB2A, RAB38,
RAB3GAP1, RAB4B, RAB6A, RAB8A, RABEPK, RACGAP1, RACK1, RAD18, RAD21, RAD23A, RAD23B, RAD51, RAD51B, RAD52, RALBP1, RAMAC, RANBP17, RANBP2, RANBP6, RANBP9, RANGAP1, RAP2C, RAPGEF5, RASA2, RBBP5,
RBM4, RBM41, RBM6, RBP2, RBPJ, RBPMS, RCBTB2, RCC2, RDH11, RDM1, RECQL, REST, REV1, REXO4, RGS1, RGS10, RGS18, RGS9, RHBDD2, RHOA, RHOB, RHOBTB3, RIC8B, RIMOC1, RIOK3,
RIOX2, RIPK1, RMND5B, RMP64, RNASE4, RNASEH2A, RNF111, RNF121, RNF135, RNF149, RNF181, RNF215, RNF38, RNF4, RNGTT, RNPS1, ROMO1, RPF2, RPGRIP1L, RPIA, RPL10, RPL13, RPL13A, RPL18A, RPL22L1,
RPL23, RPL24, RPL3, RPL32, RPL36A, RPL37A, RPL38, RPL39, RPLP1, RPN1, RPP38, RPP40, RPS12, RPS18, RPS19, RPS21, RPS26, RPS27A, RPS27L, RPS6KA5, RRAGA, RRAGC, RRAS, RRP12, RSBN1,
RSPH3, RSRC1, RTCB, RTL6, RTN4, RTRAF, RUVBL1, RWDD2A, SAMM50, SAMSN1, SARAF, SARNP, SART1, SASH3, SAXO6, SBDS, SC5D, SCAF11, SCARB2, SCD5, SCFD1, SCN11A, SCPEP1, SCRN2, SCYL2,
SDCBP, SDCCAG8, SDF2, SDR42E1, SEC14L1, SEC22A, SEC22C, SEC23A, SEC23IP, SEC24C, SEC62, SELL, SERF2, SERP1, SERPINB1, SERPINB4, SESN2, SETD4, SETD5, SF1, SF3B5, SFPQ, SFR1, SGK3, SGO1,
SH2D1B, SH3BGRL, SHKBP1, SHPRH, SIAH1, SIGLEC8, SINHCAF, SIX1, SKAP2, SLC10A3, SLC11A1, SLC12A6, SLC13A2, SLC16A1, SLC16A10, SLC16A11, SLC16A13, SLC17A4, SLC25A19, SLC25A25, SLC25A40, SLC25A44, SLC27A2, SLC2A6, SLC30A9,
SLC31A1, SLC35A5, SLC35B1, SLC37A4, SLC38A10, SLC38A12, SLC39A10, SLC39A6, SLC46A3, SLC52A3, SLC66A3, SLFN12, SLMAP, SLX4IP, SMAP1, SMARCA4, SMARCAL1, SMC1A, SMC5, SMG6, SMG7, SMIM19, SMIM3, SMNDC1, SMUG1,
SNRNP48, SNRPA, SNRPB, SNUPN, SNX10, SNX11, SNX14, SNX15, SNX6, SOCS4, SORT1, SOX4, SP1, SPAG7, SPATA24, SPN, SPNS1, SPOP, SPOPL, SPTLC2, SREBF2, SRM, SRPK2, SRPRB, SRSF5,
SS18L2, SSBP1, SSBP3, SSH2, ST3GAL4, STAP1, STARD3NL, STAT2, STAT3, STAT5B, STIM1, STK11IP, STK35, STK38, STK40, STOML2, STRAP, STUB1, STX11, SUCLG1, SUMO2, SUPT6H, SWI5, SYK, SYNCRIP,
SYNJ2, SYVN1, TADA3, TAF5, TAF8, TAFA3, TAL1, TARS1, TARS2, TASP1, TATDN2, TAX1BP1, TBC1D10B, TBC1D15, TBC1D5, TBC1D9, TBCC, TBCE, TBL1X, TBL2, TBP, TBPL1, TCEA2, TCERG1, TCF3,
TCP11L2, TDP1, TECR, TEFM, TESK2, TESMIN, TFG, TFIP11, TGFBR2, TGIF1, THAP7, THNSL1, TIMCC, TIMM10, TIMM17A, TIMM21, TIMMDC1, TIPE2, TKT, TLE3, TLE4, TLR1, TM2D2, TM9SF4, TMED1,
TMED2, TMEM101, TMEM11, TMEM123, TMEM126B, TMEM127, TMEM131L, TMEM138, TMEM143, TMEM150A, TMEM160, TMEM161A, TMEM167A, TMEM167B, TMEM201, TMEM203, TMEM209, TMEM216, TMEM218, TMEM230, TMEM260, TMEM59, TMEM62, TMEM63A, TMEM68,
TMEM69, TMEM87A, TMEM94, TMEM97, TMSB4X, TMT1A, TMTC2, TMX1, TMX2, TNFAIP1, TNFAIP3, TNFRSF12A, TNIP2, TNKS, TNPO2, TNRC6B, TOB1, TOMM40, TOMM40L, TOP2A, TOP3B, TOX4, TP53BP1, TPP1, TPP2,
TRAF3IP3, TRAF7, TRAPPC3, TRAPPC6A, TRDMT1, TRIB1, TRIM16, TRIM25, TRIM33, TRIM56, TRIP10, TRMT10C, TRNT1, TRPM7, TRPS1, TRPV2, TSC22D1, TSEN34, TSGA10, TSLIG1, TSPYL1, TTC1, TTC19, TTC21A, TTC39A,
TTC41P, TTC5, TUBA3C, TUBB, TUBB2B, TUBGCP5, TUFM, TUSC1, TUT1, TWF1, TWF2, TXLNA, TXNDC11, TXNDC9, TYK2, TYW1, TYW2, TYW3, UBALD2, UBB, UBE2H, UBE2J1, UBE2K, UBE2L3, UBE2R2,
UBE2S, UBE4A, UBL4A, UBL5, UBL7, UBR2, UBXN2A, UCP2, UFL1, UGT1A6, UQCRB, UQCRH, URM1, USF1, USF3, USP28, USP5, USPL1, UTP14A, UTP6, UTY, UXT, VAMP1, VAMP7, VBP1,
VCL, VCP, VEZT, VKORC1L1, VPS11, VPS26C, VPS33B, VPS35L, VPS45, VPS54, VSTM2L, VWA3B, WAC, WAPL, WBP1, WBP1L, WBP2, WDCP, WDFY1, WDR12, WDR13, WDR20, WDR36, WDR41, WDR45,
WDR53, WDR59, WDR83, WEE1, WIZ, WNK1, WRN, WWOX, XKR5, XRN2, YARS2, YIPF1, YJU2, YLPM1, YTHDF2, ZBED3, ZBTB18, ZBTB3, ZBTB37, ZBTB41, ZBTB45, ZBTB7A, ZC3H10, ZC3HAV1, ZC3HC1,
ZCCHC10, ZCCHC7, ZCCHC8, ZFAND2A, ZFAND6, ZFP1, ZFP62, ZKSCAN5, ZMYM1, ZMYM2, ZMYM5, ZMYND8, ZNF106, ZNF143, ZNF148, ZNF175, ZNF182, ZNF184, ZNF202, ZNF207, ZNF217, ZNF22, ZNF274, ZNF317, ZNF322,
ZNF394, ZNF436, ZNF444, ZNF445, ZNF471, ZNF473, ZNF512, ZNF521, ZNF524, ZNF565, ZNF585A, ZNF667, ZNF689, ZNF691, ZNF729, ZNF780A, ZNF787, ZNF865, ZNF91, ZNG1A, ZNHIT1, ZNHIT3, ZNRF2, ZRSR2P1, ZSCAN2,
ZWINT, ZZZ3

Link: http://www.ncbi.nlm.nih.gov/gene/3214
